HOXA2 (homeobox A2)
Homo sapiens, ChEA3, ARCHS4 co-expression library

Content: the 300 genes whose expression follows the factor's most closely across public RNA-seq samples

Co-expressed genes (300):
HOXB3, HOXA3, HOXB1, HOXB5, HOXD11, SPACA5B, CRB3P1, HOXB9, HOXA4, LAMP5, HOXB6, HOXA5, CDY14P, CDY23P, HOXB2, UGT2A2, HOXC4, PLA2G2E, HOXD3, ESX1, HOXA10, HOXA1, SBF2, MUC12, ZNF861P,
CRABP1, HOXB8, MEIS2, HS6ST2, ZNF503, PCDH18, MARCKSL1, WLS, PSAT1P2, HCRTR2, GDF5-AS1, RHBDL3, BOC, DTX4, UBA1, HOXB4, RCN1, GLI2, SALL1, HOXD10, HOXC5, ZSWIM6, NR2F1, MACROH2A2, MARK2P9,
LIPM, MARK2P10, DENND2B, VIM, NEO1, A4GNT, FAT4, LRRN1, MAGED1, PAX3, G6PC3, AMOT, SPDYE2, PCDHB8, TTYH1, ARC, TCF12, SRCAP, SMO, RPS20P23, ADGRL2, VANGL2, IGDCC3, NES, LAMB1,
FST, HOXB7, LLGL1, LDHAL6EP, HOXC11, CRABP2, RFX4, NPIPB5, NEFL, HOXD4, SCHIP1, ZNF608, EPC2, ACTR3P3, LBX1, CTAGE8, DCHS1, RPRM, DACH1, CYP26C1, CNTFR, TSHZ3, ANKRD60, SH3BP4, PRRC2B,
GADD45A, ZNF703, KIRREL1, DPYSL5, GTF2I, HOXC6, TUBB2A, MAB21L2, HS6ST1, HOXD8, FGFBP3, RAI1, NT5DC2, RFX7, MEIS1, CRISPLD1, MEIOSIN, GREB1L, C1QL4, NDNF, ISYNA1, RGMB, AMPH, CTAGE9, ARHGEF34P,
SHOX2, AKT1S1, RBP1, PRDM8, CDK16, SDK2, HNRNPA3, TMEM47, ADGRA3, FCF1P9, EIF5A, DBN1, GALP, IGF2BP2, RPL5P19, LRRC17, TICRR, EIF4G2, EXT1, NPIPB3, ZNF521, SPDYE15, B3GLCT, SPSB4, HNRNPU,
FERMT1, NECTIN3, FAM181A, SELENON, NREP, PTPRS, NR2F2, CTNND1, HCFC1, KDELR2, IL13RA2, CDH24, MTATP6P7, HMGN1P24, XXYLT1, ADAMTS7, TTYH3, EDNRB, GSK3B, TRIO, TSPAN18, TEAD2, NLGN2, ZNF618, ATP6V0E2,
MTAPP1, SPACA5, FZD2, EFNB2, YKT6, IRS4, PRELID3BP3, TUBB, FOXC1, NBPF1, AFAP1, EID1, HOXD9, HOXA9, RGMA, ROBO1, FOXI1, UBAP2L, SPATA45, TRRAP, ACIN1, SMARCA4, HNRNPUL1, HOXA6, SIGMAR1,
ZNF664, GOLGA2P7, YWHAE, CRACD, MTND6P25, CCN1, DUX4L7, TUBA1B, SEPTIN2, PSRC1, IGF2BP1, B4GALNT4, NEK4P3, GOLM1, EFNB1, HOXA11, MAGED4B, LRIG1, SMAD3, ILF3, MID1, F2R, NRP2, MTND1P19, PDIA3,
CKAP5, PRTG, PTMS, OR4N2, KDM1A, DYNC2I2, CBX1, EPHB2, POM121, NTRK2, PRPF8, TGFB2, EWSR1, SCARA3, CKAP4, PSMC4, SEPTIN11, IGKV3D-25, SRRM2, METRN, PRDM13, SCARF2, RPS3AP2, AXIN2, HMGA2,
CNN3, FGFRL1, TANC1, FKBP10, FOXF1, LMBR1, PIM2, CSNK1E, ZMIZ1, IGFBP2, TSPAN11, AFF4, EFEMP2, GLI3, NHS, PNMA1, NONO, OR52N3P, RBFOX2, FGD1, RCOR2, IGHD3-22, POFUT1, ACTN4, HOXA7,
ZNF783, CNTNAP3P2, LAMC1, SPDYE3, RTL8B, HOXC10, KCTD15, POU3F2, PXDN, NEFM, ALOX15P2, SPEN, TSPAN3, ZNRF2P2, RARB, IQGAP3, SH3PXD2B, NCOA6, MTND3P1, PTCH1, NSD2, LMNB2, CAPRIN1, GABRA3, ACTG1
